positive regulation of plasma membrane repair
Caenorhabditis elegans, Gene Ontology annotations

Any process that activates or increases the frequency, rate or extent of plasma membrane repair.

Identifier: GO:1905686
Synonyms: up regulation of plasma membrane repair; up-regulation of plasma membrane repair; upregulation of plasma membrane repair
Parent terms: is a positive regulation of cellular component organization; is a regulation of plasma membrane repair
Regulates: positively regulates plasma membrane repair
Aspect: biological process
Evidence codes: IMP mutant phenotype

Genes annotated directly (1):
- hlh-30 (Helix-loop-helix protein 30): acts upstream of or within, IMP (happens during cellular response to toxic substance) PMID:27875098
